Gene set: MYOC
Species: Homo sapiens
Database: Harmonizome dataset Pathway Commons Protein-Protein Interactions
Description: myocilin, trabecular meshwork inducible glucocorticoid response. MYOC encodes the protein myocilin, which is believed to have a role in cytoskeletal function. MYOC is expressed in many occular tissues, including the trabecular meshwork, and was revealed to be the trabecular meshwork glucocorticoid-inducible response protein (TIGR). The trabecular meshwork is a specialized eye tissue essential in regulating intraocular pressure, and mutations in MYOC have been identified as the cause of hereditary juvenile-onset open-angle glaucoma. [provided by RefSeq, Jul 2008] (NCBI Entrez Gene Database, 4653)
Link: http://www.ncbi.nlm.nih.gov/gene/4653
Set type: interacting protein
Association: protein-protein associations from low-throughput or high-throughput protein-protein interaction data
Measurement: association by data aggregation

Genes (44):
ALDOA, CKM, PKLR, CLIC1, TIMP1, RFC1, GGTLC1, TGFBR1, TPM1, EEF1A1, MAEA, ENO1, A2M, ACTG1, COL3A1, ECE1, FUBP1, LGALS3, PKM, ACTA2, HAGH, VIM, HSPA4, MYH11, MYL2,
GAPDH, OLFML3, FN1, IGLL1, SERPINF1, FBN1, CD81, ACTB, ANXA2, TNFRSF1A, ITGA7, COL1A2, NOTCH2, C1QB, CAP1, OLFM3, LAMA5, FTL, TKT
